Compound: nicotinic acid
Species: Homo sapiens
Database: DSigDB
Evidence: text mining of abstracts

Genes named with it (39):
- ABCA1 (ATP binding cassette subfamily A member 1): PMID 20655299, 22389325, 22951416, 24035454, 20448206, 23648567
- ABCG1 (ATP binding cassette subfamily G member 1): PMID 22750059, 21317532, 20448206, 23658787, 23770183
- ACE (angiotensin I converting enzyme): PMID 21453253, 20631409, 24013190, 23962453, 21524048, 20222818
- ACKR5 (atypical chemokine receptor 5): PMID 22427566, 21632263, 19781706, 19781706, 23967184, 23658787
- APOB (apolipoprotein B): PMID 21040411, 22616721, 21167011, 20479580, 23345190
- ATP8A2 (ATPase phospholipid transporting 8A2): PMID 21593473, 20725615, 24121351, 23437867, 23619367, 22305632
- CBL (Cbl proto-oncogene): PMID 24900241, 23894440, 24267720, 24894768, 24975659, 21628978
- CD4 (CD4 molecule): PMID 22962486, 24943141, 23299761, 20525230, 20216298
- CETP (cholesteryl ester transfer protein): PMID 24328789, 22991041, 24691706, 20828355, 22258137, 22750059
- CHDH (choline dehydrogenase): PMID 22264576, 21418693, 24922903, 22322924, 21769710
- CMA1 (chymase 1): PMID 22123132, 22123132, 21741392, 22982338, 24428962
- CYREN (cell cycle regulator of NHEJ): PMID 23994216, 23168285, 23872591, 23608853, 24267254
- DDR2 (discoidin domain receptor tyrosine kinase 2): PMID 21856416, 22071291, 20013120, 21655214, 22644448, 22644448
- HBB (hemoglobin subunit beta): PMID 23613096, 22385550, 21393119, 22142158, 23729550, 23710298
- HCAR3 (hydroxycarboxylic acid receptor 3): PMID 20380810, 22116693, 22435740, 22914621, 21827738, 21418500
- HMGCL (3-hydroxy-3-methylglutaryl-CoA lyase): PMID 22914620, 22434674, 22962331, 20442223, 22743741
- HSD11B1 (hydroxysteroid 11-beta dehydrogenase 1): PMID 21098376, 23420445, 24328789, 20452129, 20571606, 22219232
- ICAM1 (intercellular adhesion molecule 1): PMID 24484556, 24484556, 24662263, 24418038, 24418038, 21632263
- IL6 (interleukin 6): PMID 21443986, 24155799, 23370197, 23882124, 23545542, 22276844
- INS (insulin): PMID 24114415, 21943760, 20303128, 24483160, 23171858, 25051029
- LPA (lipoprotein(a)): PMID 22930813, 20965889, 21256836, 21167011, 20479580, 24333007
- LPL (lipoprotein lipase): PMID 22038562, 20303128, 22923472, 20442223, 23551669, 22304839
- MMP9 (matrix metallopeptidase 9): PMID 22194758, 21683770, 21683770, 24303036, 24303036
- MTR (5-methyltetrahydrofolate-homocysteine methyltransferase): PMID 20201597, 21944259, 23972099, 20519328, 23640687, 23768418
- NAMPT (nicotinamide phosphoribosyltransferase): PMID 20515945, 22164495, 24097869, 23880765, 22547068, 22570471
- NAPRT (nicotinate phosphoribosyltransferase): PMID 20515945, 24204194, 24097869, 24097869, 22570471, 24403854
- NDUFA5 (NADH:ubiquinone oxidoreductase subunit A5): PMID 24759255, 24463410, 23894440, 24848081, 23543363, 20182741
- PGD (phosphogluconate dehydrogenase): PMID 20667726, 21526889, 22967983, 24748800, 22406532, 19878707
- PLA2G7 (phospholipase A2 group VII): PMID 23299761, 21649590, 20626668, 20626668, 23456913, 23456913
- PNPLA3 (patatin like domain 3, 1-acylglycerol-3-phosphate O-acyltransferase): PMID 21241985, 20833989, 24848081, 21537437, 24557583, 23957239
- PTGS1 (prostaglandin-endoperoxide synthase 1): PMID 24845831, 22442634, 20664170, 22406532, 21392725, 22743741
- REEP5 (receptor accessory protein 5): PMID 20452129, 22084607, 20163197, 24020480, 23103473, 21526889
- RHO (rhodopsin): PMID 24556526, 24345361, 23443537, 23662229, 21741392, 21484755
- SLC22A12 (solute carrier family 22 member 12): PMID 22971602, 22971602, 23291366, 21350910, 21103968, 21103968
- SLC5A8 (solute carrier family 5 member 8): PMID 22123132, 21741392, 22971602, 22549510, 20178774
- SLC7A1 (solute carrier family 7 member 1): PMID 23774654, 21346904, 22814152, 20889132, 23651300, 20529131
- TNF (tumor necrosis factor): PMID 23995358, 21242806, 23370197, 21802695, 21802695, 20554037
- TNFAIP1 (TNF alpha induced protein 1): PMID 20881079, 20191252, 23256144, 21093990, 20932352, 21346091
- TPM3 (tropomyosin 3): PMID 20560401, 21040411, 20442223, 23345190, 24734312, 23959229
